Organism: Homo sapiens
Source: Harmonizome dataset GeneRIF Biological Term Annotations
Set type: biological term
Association: gene-biological term associations from literature-supported statements describing functions of genes
Measurement: association by literature curation

Genes (958):
ABCA4, ABCC4, ABCC9, ABI1, ABL1, ABRAXAS1, ACACB, ACHE, ACRV1, ACSF3, ACTR8, ADIPOR1, ADK, ADRB1, AGO1, AGO2, AGXT, AICDA, AKAP5, AKAP9, AKT1, AKT1S1, ALKBH5, ALKBH8, AMY2A,
APBA2, APEX1, APH1A, APLF, APLP1, APLP2, APP, APPL1, AQP1, ARG2, ARHGAP32, ARID1A, ARID1B, ARPC1B, ARSB, ARX, ASAH1, ASF1B, ASH2L, ASNS, ASPM, ASRGL1, ATAD5, ATF6, ATG101,
ATG13, ATG14, ATG16L1, ATG2A, ATG2B, ATG9A, ATG9B, ATM, ATP2B4, ATP2C2, ATP6V0C, ATP7A, ATP7B, ATR, ATRX, ATXN2, ATXN7, AURKA, BAIAP2L1, BAX, BCL11A, BCL2, BCL2L1, BCL2L11, BCL2L12,
BECN1, BHLHE40, BHLHE41, BICD2, BIRC5, BMAL1, BRAF, BRCA1, BRCA2, BRD2, BST2, BYSL, CA6, CADPS2, CAMKK2, CAMLG, CASP8, CASP8AP2, CAV1, CBX5, CCDC8, CCNB1, CCNC, CCNDBP1, CCNK,
CCNT1, CD1B, CD34, CD36, CD46, CD86, CDC14B, CDC25A, CDC25B, CDC6, CDC7, CDH1, CDH5, CDK1, CDKN1A, CDKN1B, CDKN1C, CDT1, CENPC, CENPQ, CENPU, CEP192, CERS1, CERS5, CETN2,
CFTR, CHD7, CHEK2, CHFR, CHIA, CHUK, CIAO2B, CIAO3, CILK1, CKS2, CLASP2, CLDN1, CLK2, CLOCK, CLSPN, CLTA, CLTC, CLU, CNOT9, COA3, COL1A2, COL2A1, COMMD1, COX6A1, CP,
CPEB3, CPSF6, CRB1, CRB3, CREBBP, CRK, CRTC1, CRTC2, CRYM, CSK, CSN2, CSNK1A1, CSNK1D, CSNK1E, CSNK2A1, CTC1, CTCF, CTF1, CTH, CTNNB1, CTPS1, CTSK, CTSZ, CUL4A, CUL4B,
CUL7, CUX1, CXCL12, CXXC1, CYP19A1, CYTH2, DAB1, DACT1, DAG1, DBF4, DBH, DDIT3, DDX1, DDX21, DDX39A, DDX39B, DEFA5, DERL1, DERL2, DGAT1, DHDH, DHH, DHRS2, DHRS4, DHX29,
DHX9, DLG1, DMBT1, DMXL2, DNA2, DNAJA1, DNAJB1, DNAJB12, DNAJB6, DNAJC2, DNASE1, DNASE1L1, DNASE2B, DNM1L, DNM2, DNMT1, DNMT3A, DNMT3B, DNMT3L, DOCK1, DPP4, DPPA3, DUX4L1, DVL1, DVL2,
DVL3, E2F1, E2F8, EEF1A1, EGLN1, EIF2A, EIF2AK2, EIF2AK3, EIF2S1, EIF3A, EIF4B, EIF4E2, EIF4EBP1, EIF4G1, EIF4H, ELANE, ELP1, ENAH, EP300, EPHA2, ERBB2, ERCC1, ERCC4, ERN1, ERO1A,
ERVW-1, ESF1, ESR1, ESR2, ETS2, EWSR1, EXOC2, EXOC6, EXOC8, EXOSC9, FABP3, FABP5, FABP7, FADS3, FAF1, FAHD1, FAR1, FBXL3, FBXL5, FEN1, FEZ1, FGB, FGF2, FGF21, FGFR2,
FGFR3, FIS1, FLI1, FLOT1, FLT1, FMN1, FMN2, FN1, FOXH1, FOXO1, FOXO3, FOXO4, FOXO6, FOXP2, FRMD6, FRY, FSHR, FUS, FXYD1, FXYD7, GABARAP, GABARAPL2, GALC, GALE, GAPDHS,
GAS5, GATA1, GATA2, GATA4, GATA6, GCC1, GCC2, GCG, GCK, GDNF, GET1, GET3, GFM2, GH1, GHRL, GINS1, GINS3, GJB2, GJD2, GLI2, GLRX, GLS, GLS2, GNRHR, GOLGA1,
GOLGA2, GOLGA4, GOLGB1, GOLIM4, GORASP1, GORASP2, GPLD1, GPR33, GPR55, GPRASP2, GPX1, GRB7, GRK2, GRM3, GRM5, GSK3B, GTF2F2, GTF2I, GTF2IRD1, H2AB3, H2AX, H2BC8, HAND2, HAX1, HBA2,
HBB, HBS1L, HERC2, HEXA, HID1, HIF1A, HIP1R, HIPK2, HK2, HNRNPF, HOOK3, HPRT1, HPSE, HSD11B1, HSP90AA1, HSPA4, HSPA5, HSPA8, HSPA9, HSPB1, HTRA2, HTT, HUWE1, HVCN1, IDE,
IFNAR1, IFNG, IGES, IGF1, IGF2, IGF2BP1, IGF2R, IKBKB, IL1B, IL2, IL2RA, IMPDH2, INCENP, INSIG1, INSIG2, IPMK, IPO7, IRF1, IST1, ITGA5, ITGB1, ITLN1, ITLN2, ITPR1, ITSN1,
JAG1, KAT5, KCNA4, KCNA5, KCNH1, KCNH2, KCNJ6, KCNJ8, KCNK12, KCNK13, KCNK6, KCNN4, KDM6B, KDM8, KDR, KDSR, KIF23, KISS1, KLHDC1, KLHDC2, KMT2A, KMT5A, KNL1, KPNA1, KPNA2,
KPNB1, LANCL2, LAS1L, LATS2, LEP, LEPR, LGALS3, LIG3, LMNB1, LMO4, LRPPRC, LRRK2, LTF, LYRM4, MAN1A1, MAN1B1, MAP1LC3A, MAP2K7, MAP3K7, MAPK1, MAPK3, MAPK8, MAPK9, MAPKAP1, MAPT,
MCHR1, MCL1, MCM2, MCM4, MDC1, MDM2, MECOM, MECP2, MED12, MED29, MED8, MED9, METAP2, MGAT2, MIB2, MICA, MINPP1, MIR133B, MIR140, MIR200A, MIXL1, MLANA, MLST8, MMACHC, MMP9,
MMS19, MOB1A, MPDZ, MPG, MPO, MRE11, MRRF, MSRA, MTM1, MTOR, MUTYH, MX1, MYC, MYH9, MYL12B, NAA10, NASP, NBN, NBR1, NCAM1, NCK1, NCOA7, NCOR1, NCSTN, NDP,
NDUFA1, NDUFAB1, NEIL1, NEIL2, NEK1, NEWENTRY, NF1, NF2, NFAT5, NFE2, NHERF1, NME1, NOAZFP, NOC3L, NOD1, NOD2, NODAL, NOP53, NOP58, NOS2, NOTCH1, NPHS1, NPHS2, NPM1, NR1D1,
NR1D2, NR5A1, NRF1, NRL, NTHL1, NUAK1, NUDCD3, NUTF2, OAZ1, OBSL1, OGG1, OLA1, OPA1, OPN1LW, OPN5, ORAI1, ORC1, ORMDL1, ORMDL2, ORMDL3, OS9, OSBPL9, OSTC, OXSR1, P2RX4,
P2RY4, PABPC1, PABPC4, PABPC5, PABPN1, PALS1, PARG, PARK7, PARL, PARN, PARPBP, PARVA, PARVB, PARVG, PAX9, PAXIP1, PCNA, PCNT, PDCD6IP, PDIA2, PEG3, PEG3-AS1, PELO, PER1, PET100,
PEX11B, PEX5, PF4, PFKM, PFKP, PGLYRP3, PGLYRP4, PGM2, PHB2, PHF10, PIAS3, PIGX, PIK3CA, PIK3CB, PIK3R4, PIKFYVE, PIM1, PINK1, PITPNM3, PITRM1, PKM, PLA2G4A, PLAA, PLCZ1, PLIN5,
PLK1, PLK3, PLPP3, PLPP4, PLPP5, PLSCR4, PMEL, PNKP, PNP, PNPLA6, PNPT1, PNRC2, POFUT1, POGLUT1, POLD2, POLH, POLI, POLK, POLL, POLR2A, POLR2E, POLRMT, PPID, PPP1CA, PPP1CB,
PPP1CC, PPP1R10, PPP1R15A, PPP1R15B, PPP4C, PPP4R2, PPP4R3B, PPP5C, PPP6C, PRAG1, PRC1, PRDM16, PRDX1, PRDX3, PRDX5, PRG4, PRKAA2, PRKAB1, PRKCD, PRKCE, PRKCSH, PRKDC, PRKN, PRKRA, PRKX,
PRMT1, PRMT6, PRNP, PROKR2, PRP4K, PRPF19, PRSS50, PSEN1, PSMC5, PSME3, PSMG1, PSMG2, PTBP1, PTEN, PUM2, QPCT, QSOX1, RAB1A, RAB1B, RAB5A, RAC2, RAD18, RAD21L1, RAD50, RAD51,
RAD51C, RAD52, RAD9A, RAD9B, RAF1, RAMP1, RANBP9, RAP1A, RASD1, RB1CC1, RCAN1, RELN, RER1, RGS16, RGS4, RHAG, RHBG, RHCE, RHCG, RHEB, RHO, RHOA, RHOD, RHOF, RHOG,
RICTOR, RING1, RIPK1, RNASE3, RNASET2, RND3, RNF139, RNF2, RORA, RPS13, RPS6, RPS6KA1, RPS6KB1, RPS6KB2, RPSA, RPTOR, RRBP1, RRP9, RSPH3, RUNX1, RUNX2, RUNX3, RWDD3, S100A6, SAE1,
SAV1, SCD, SCGB1A1, SCN1A, SCRIB, SDHB, SDHC, SEC16A, SEC16B, SEC23IP, SELENOF, SEPTIN11, SEPTIN2, SEPTIN9, SERPINB3, SERTAD1, SETD1A, SGMS1, SHC1, SHCBP1L, SHOX, SIK2, SIN3B, SIRT1, SIRT3,
SIRT4, SIRT6, SIX3, SKIL, SLC12A1, SLC15A1, SLC15A2, SLC1A2, SLC25A5, SLC26A3, SLC27A1, SLC29A2, SLC31A1, SLC41A1, SLC47A1, SLC48A1, SLC4A1, SLC67A1, SLC6A4, SLC7A6, SLC9A1, SMAD3, SMARCA5, SMPD1, SMTNL2,
SMURF1, SNAP29, SNCA, SNF8, SNX1, SNX2, SNX27, SNX5, SNX6, SOAT1, SOD1, SORL1, SOX9, SP1, SPDYA, SPHKAP, SPIN1, SPIRE1, SPIRE2, SQSTM1, SRC, SRCAP, SRF, SRFBP1, SRGAP2,
SRPK1, SRR, SRRT, SRXN1, SRY, ST8SIA2, STARD13, STAT3, STIL, STIM1, STING1, STK24, STK26, STK3, STK38, STK38L, STK4, STUB1, SULF1, SULF2, SUMO1, SUMO2, SUMO3, SUN1, SUN2,
SUPV3L1, SYNM, SYNPO2, TAB1, TAC3, TAF1, TAF10, TAF7, TAL1, TARDBP, TAS1R1, TAS1R3, TBC1D14, TBC1D21, TBC1D22A, TCF7L2, TDP2, TEN1, TERT, TFCP2, TFPT, TFRC, TGFB1, TH, THPO,
TIMELESS, TIMP1, TIPIN, TJP1, TLL1, TLR4, TLR5, TMEM114, TMSB15A, TMSB15B, TMSB4X, TMX4, TNF, TNFSF13B, TNRC6A, TOMM40, TOP2A, TOR1A, TOX4, TP53, TP53BP1, TP53INP2, TP63, TP73, TPK1,
TPR, TRAK1, TRAK2, TREX1, TREX2, TRIB3, TRIM21, TRIM28, TRIM5, TROAP, TRPC1, TRPC2, TRPC6, TRPM8, TRRAP, TSC1, TSC2, TSHZ1, TSLIG1, TSPO2, TTC28, TTK, TUBA4A, TUBB, TUBB3,
TUBG1, TWNK, TXNDC9, TXNL1, TXNRD1, TYR, U2AF1, UBA2, UBE2B, UBE2I, UBR7, UCP2, UGDH, UHRF1, UHRF2, ULK1, UPF1, USP14, UVRAG, VAC14, VAMP7, VCP, VEGFA, VIM, VMP1,
VPS25, VPS26A, VPS29, VPS35, VPS36, VPS37A, VPS37C, VPS72, WARS1, WDR82, WEE1, WIPI1, WNK2, WNK3, XBP1, XRCC1, XRCC3, XRN2, YAP1, YBX1, YWHAB, YWHAZ, ZBTB14, ZFP36, ZFP36L1,
ZFP36L2, ZG16B, ZMPSTE24, ZMYND19, ZNF268, ZNF397, ZNF438, ZNF804A

Set: mammalian
